# beta-catenin destruction complex

Organism: Xenopus laevis
Source: Gene Ontology annotations
Aspect: cellular component
Evidence codes: IDA direct assay; ISS sequence or structural similarity

A cytoplasmic protein complex containing glycogen synthase kinase-3-beta (GSK-3-beta), the adenomatous polyposis coli protein (APC), and the scaffolding protein axin, among others; phosphorylates beta-catenin, targets it for degradation by the proteasome.

Genes annotated directly (2):
- apc.L (adenomatous polyposis coli L homeolog): part of, ISS
- dact1.L (dishevelled-binding antagonist of beta-catenin 1 L homeolog): part of, IDA PMID:11970895

Identifier: GO:0030877
Synonyms: APC-Axin-1-beta-catenin complex; Axin-APC-beta-catenin-GSK3B complex; BDC; beta-catenin degradation complex
Parent terms: is a intracellular protein-containing complex; is a catalytic complex
